Organism: Homo sapiens
Source: Harmonizome dataset GeneSigDB Published Gene Signatures
Set type: PubMedID
Association: gene-PubMedID associations by PubMedID of publication reporting gene signature
Measurement: association by data aggregation

Genes (76):
ABCC1, ANKRD46, ARL8B, ARNT, ARRB1, ATP2A3, ATP6V0A1, BAG6, BAZ1B, BIRC6, BRAP, C1QTNF12, CALM1, CBX3, CEACAM1, CELF2, CIAO1, CLK4, CNOT7, DIAPH1, DNAH8, DNAJC2, EIF4G1, FBXW11, FMR1,
GNA12, GTF2I, HACD3, HIVEP1, IKBKB, IL12A, LCP1, LOC100129361, LOC102288414, LSM14B, MAN1A1, MAPK14, MRPL51, MRPS24, MYO1F, NCKAP1L, NDUFB10, NDUFS6, NT5E, POLD3, POSTN, PSMA3, PSMA7, PSMB10, PSMD4,
PSME1, RAB5B, RAB7A, RBPJ, RHOG, RIOK1, RNF141, RNH1, ROMO1, SFPQ, SGPL1, SIN3B, SMARCA5, SMARCB1, SMC3, SMC4, SRP9, SRPK2, SRPRA, TCF12, TMEM208, TMX2, UBALD2, ULK1, VCL,
WLS

Set: 15572690-SuppTable4
Study: PMID:15572690
Link: http://genesigdb.org/genesigdb/signaturedetail.jsp?signatureId=15572690-SuppTable4
